GO term: transposable element silencing
Species: Dictyostelium discoideum
Database: Gene Ontology annotations
Description: Any process that decreases the frequency, rate or extent of transposable element expression. Includes both DNA transposons and retrotransposons.
Identifier: GO:0010526
Synonyms: negative regulation of transposition, RNA-mediated
Parent terms: is a negative regulation of gene expression
Regulates: negatively regulates retrotransposition
Aspect: biological process
Evidence codes: IDA direct assay

Genes annotated directly (1):
- dnmA (DNA -methyltransferase): involved in, IDA PMID:16282589
